Organism: Homo sapiens
Source: Alliance of Genome Resources disease annotations
Evidence codes: IAGP association of genotype and phenotype

Associated genes (1):
- NDUFS8 (NADH:ubiquinone oxidoreductase core subunit S8): implicated, IAGP

Disease: nuclear type mitochondrial complex I deficiency 2
A nuclear type mitochondrial complex I deficiency that has material basis in homozygous or compound heterozygous mutation in the NDUFS8 gene on chromosome 11q13.2.
Identifier: DOID:0112083
Synonyms: MC1DN2
Parent terms: is a autosomal recessive disease; is a nuclear type mitochondrial complex I deficiency
